Organism: Caenorhabditis elegans
Source: TFLink, small- and large-scale evidence

Targets (15):
atx-2 chst-1 daf-19 ears-2 egg-5 gcy-33 idhg-1 mlcd-1 mrps-28 pck-2 rnf-121 rpl-15 sec-15 spcs-3 sre-23

Transcription factor: pop-1 (Protein pop-1)
